Gene list: embryonic skeletal joint morphogenesis
Species: Homo sapiens
Database: Harmonizome dataset GO Biological Process Annotations 2025
Description: The process in which the anatomical structures of skeletal joints are generated and organized during the embryonic phase. A skeletal joint is the connecting structure between the bones of the skeleton. (Gene Ontology, GO_0060272)
Link: http://amigo.geneontology.org/amigo/term/GO:0060272
Set type: biological process
Association: gene-biological process associations from curated gene annotations
Measurement: association by literature curation

Genes (8):
- OSR1 (odd-skipped related transcription factor 1)
- HOXD11 (homeobox D11)
- HOXA11 (homeobox A11)
- NOG (noggin)
- HOXC11 (homeobox C11)
- CTNNB1 (catenin beta 1)
- COL2A1 (collagen type II alpha 1 chain)
- OSR2 (odd-skipped related transciption factor 2)
